# Perrault syndrome

Organism: Homo sapiens
Source: GenCC gene-disease validity submissions

Genes (4):
- HSD17B4 (hydroxysteroid 17-beta dehydrogenase 4): definitive (autosomal recessive, ClinGen) PMID:20673864 PMID:23181892
- LARS2 (leucyl-tRNA synthetase 2, mitochondrial): definitive (autosomal recessive, ClinGen) PMID:23541342 PMID:26537577
- PEX6 (peroxisomal biogenesis factor 6): limited (autosomal recessive, PanelApp Australia) PMID:32399598
- SGO2 (shugoshin 2): limited (autosomal recessive, PanelApp Australia) PMID:27629923

Identifier: MONDO:0017312
